# TARDBP (TAR DNA binding protein) (part 4 of 5)

Organism: Homo sapiens
Source: GTRD 20.06
Method: at least one ChIP-seq meta-cluster of the factor in the promoter, -1000 to +100 bp from the transcription start site

Bound genes, continued:
TRIOBP, ALG8, KMT5AP3, TNKS2, AL031665.2, ANKHD1-EIF4EBP3, ENSG00000214559, NUF2, MFSD11, AL162713.1, ARMCX5, WEE2-AS1, MEX3B, POFUT3, PPP1R9B, ENSG00000233028, AC068418.1, CBLL1, COG7, NXF1, CD68, AC009118.2, ZNF337, MT-ATP6, ENSG00000257303,
CHCHD5, GTF2A1-AS1, VPS18, MAP3K7CL, VTI1B, TET3, NAPEPLD, UCP2, KCNK7, LOC124903931, ENSG00000196951, TMEM181, ZNF783, ENSG00000243024, ARPC2, LOC124900275, AC051619.4, PHB2, RAB5C, ENSG00000236617, HNRNPH2, RPS20, ENSG00000227110, HK1, ZMIZ1-AS1,
PDE6D, ENSG00000279775, MFNG, ENTPD6, RAB27A, BFSP2, MAP3K13, PPM1E, BCL2, JTB-DT, AL450344.3, ARHGAP45, SLC38A4-AS1, YTHDF2, RNA5SP528, ZNF622, SDC3, FBXW8, KHK, STK36, MTCO1P12, PIPOX, SIDT2, LPAR2, CGB2,
PHAF1, YIF1B, CDC34, RPRD1A, ENSG00000215464, SMC6, CACNB4, POGLUT2, FAM78A, C1QTNF1, AL359182.1, KIAA1143, LRP2BP, CCDC86, SESN1, KCTD2, APOOL, FAM216A, SDHAF4, ZFYVE9, ENSG00000279453, PIGU, CTC1, STAT1, AL583722.2,
FASTK, CDKN2C, MIEF2, AC004825.2, ASPDH, METTL8, GNA13, VPS36, EPS8L2, DNAI1, SEH1L, RNY3, FHL3, DSTN, CDC42BPB, WDR11-DT, DPY30, INPP5K, AC069213.1, TTC3, CRPPA-AS1, DRAM1, STXBP4, ABLIM2, NFIL3,
OSBPL9, AL359878.1, RPS27L, TGFBI, LNPEP, ARFGAP2, RNF13, C19orf48P, WAS, SDCCAG8, BOLA1, ENSG00000265897, PGF, SYNJ2, RN7SL38P, PRMT3, SPIN1, ANXA4, RP2, TRA2B, ANGPTL6, FAM193A, AC104564.4, AL360012.1, YES1,
ENSG00000270604, TMEM65, KIF3B, TMEM106B, RBM22, APMAP, LOC124905173, ENTPD3-AS1, SSR4, HAGH, AP003068.1, ARMC10, LRIF1, CSF2RB, ENSG00000277830, CAPG, ENSG00000260148, ENSG00000245322, ATP6V0E1, MOSPD2, ZNF184, DHRS13, ENSG00000181741, AP003119.3, EPHA2,
OSBPL11, NIPAL3, CLCN7, ENSG00000225521, COMTD1, ZNF781, GSE1, ZNF574, GPATCH2, ATG16L1, ENSG00000268400, LOC101927687, KRABD5, BHLHE22-AS1, NR4A2, DCLK1, WASF1, ADGRB3, HSPBAP1, DRC10, NCSTN, FYCO1, FOXP4, ENSG00000279259, JARID2-AS1,
PPP1R12A, TSPAN4, DDB1, AC009133.2, AIMP2, PC, RASSF1, TAF6, MNT, GCN1, INPP5F, AC005614.1, HASPIN, SGO2, ENSG00000244300, SERPINB1, POGZ, STRA6, RNVU1-27, SLC12A5-AS1, RUVBL2, AARSD1, HARS2, LINC01433, HOXC9,
LMF2, ENSG00000225885, LINC01359, CLTCL1, SP2, NPM1, JMJD6, NOTCH4, SF3B5, ODC1, BAX, ENSG00000258633, KYNU, ENSG00000256206, LRP10, ALKBH8, PDE3B, SUN1, AP001160.3, PRR12, FIGN, TBX3, AL592494.2, SNRPF, NUDT8,
ENSG00000270775, ZNF211, ZNF76, PCBP3, BNC2, AL080276.2, ZNF808, LINC01547, ENSG00000280426, TBL3, ANKRD12, ENSG00000283023, ENSG00000259984, ENSG00000151327, TBC1D22A, ATP8A1, SRRM3, BBLNP1, ZC3H3, CCT6P1, MT-TN, ENSG00000260806, CLOCK, ZNF547, LOC124901355,
H2AC21, M6PR, ZNF668, PMS1, STK17B, KLHL35, LINC01775, FBLN7, ENSG00000273179, PARP3, HDHD5, PPP1R18, CYP2R1, AGBL5, ENSG00000248101, BCAS4, LNPK, XPNPEP3, CAD, FDFT1, SRM, ALDH1L1, GTPBP6, CLTB, CUL9,
PTBP3, ACOT13, SLC50A1, RSRC1, EMILIN2, ENSG00000279452, MRPL28, PDF, ENSG00000273137, XYLB, DIMT1, FAM53A, DHRS1, TAF5L, MIR1470, ENSG00000279368, AADAT, CPNE7, B4GALNT1, ENSG00000228782, OVOS2P, SLC39A4, ENSG00000250850, AC009065.1, AKAP19,
ESYT2, GSTA4, SLC12A2, JPX, ZNF784, WDR41, ENSG00000219608, SMARCD2, SYNGR3, NIPBL, VTRNA1-1, KLK10, ENSG00000271621, TCP1, ZNF3, AL118522.1, CELF4, SPIRE2, HNF1A, CDKN2B-AS1, ZNF282, NR2C2AP, OSBPL7, SDF2L1, AC011445.2,
MT-ATP8, RANGAP1, LAMP1, MYBBP1A, MIR7-3HG, NIBAN3, DYNC2I1, RAB26, CNTRL, XRCC2, TEAD1, Vault-3, TF, HYOU1, LOC124903031, L3MBTL2, AC006238.1, CEP57L1, ZNF398, SLC38A12, PHF21A, KNOP1, SCAMP1, AGA, LRBA,
AC022154.1, ENSG00000255136, ANO6, MRPL15, FHL2, EEF1AKMT2, COMMD8, ZNF2, HDHD3, ENSG00000276140, RPL23AP5, SLC25A25, MED15, FASTKD1, ERRFI1, C9orf72, CADM1, SLC25A36, RBM14, ENSG00000223473, FERRY3, WWP1, ENSG00000253553, VPS13B-DT, NDRG1,
ENSG00000250562, CCDC43, ENSG00000261553, PSPC1, MARCKS, THUMPD3-AS1, ST7-AS1, TIFA, ENSG00000231160, LRATD2, ZDHHC7, ZNF175, ENSG00000250600, CPTP, PDS5A, EXOC3, NECTIN1, ENSG00000267986, AL133551.1, TP73, PRDX1, EML2, LIG1, PRKAR2B, CCDC144CP,
SMURF2, ZNF624, ACER2, TEDC2, CTIF, COQ9, ENSG00000272933, ENSG00000273015, POLR1B, CHFR, ENSG00000231466, BAIAP2-DT, VPS26A, PCDHGB6, SPPL3, RBMS1, ARPC1A, LOC105372295, ARHGAP12, REXO2, IDH3B, SEPTIN3, ENSG00000266929, RCN3, F8,
ATP2B4, MMGT1, MAPKAP1, ENSG00000235790, DNAL1, LINC01287, FAM169A, MISO1, DNASE2, GFM2, ELAVL1, LRRC37A5P, AC091133.3, ENSG00000228350, TATDN2, AC068790.6, YIF1A, FAM13B, FNTA, MRPS15, GRK6, CLU, FAM50B, RALGDS, WDR62,
RAB30, CNBP, DNAAF3, ATP9B, MAP3K21, DEPDC1B, ZNF852, ZC3H11A, RN7SL1, MTRR, LIMS2, MIDEAS-AS1, SPRY1, PGK1, VEGFB, RNF6, ENSG00000258253, KCP, MT-TP, TOR2A, MAP1B, CFAP99, PCGF3, ENSG00000213453, CENPA,
CHIT1, ENSG00000266824, AC015908.4, SORD, CLEC16A, NDUFAF6, RCE1, EXOG, DNAJC5, C1orf105, STARD3NL, TP53BP2, LINC00680, EHD3, POLR1H, CDHR2, NAPG, LRRC40, ZC4H2, TTC21A, TAMM41, MRPL16, PRKAA1, CHURC1-FNTB, CDC37,
RAD51B, OGFR-AS1, MARCHF7, VPS13A, GPR3, ARF4, SH3BGR, USP34, TEPSIN, AGMAT, SNX12, BBS7, CTHRC1, CPEB3, ENSG00000255122, IHH, PEAK1, SH2B3, GCC1, ZDBF2, KCNC3, FARS2, CYP51A1, ENSG00000237499, ENSG00000224988,
LINC00954, HAUS2, ZNF700, NBPF19, SLC29A4, GLB1, RPL18A, RAD51-AS1, WDR25, TBC1D8-AS1, ENSG00000259943, TMEM170B, TIMM44, ENPP4, ENSG00000256407, EMG1, MATR3, MYCBP, ENSG00000259784, CIAO3, CEP43, NFATC1, ATAD2, ENSG00000279708, ENSG00000259755,
EIF3H, FAM21EP, PNRC2, ZNF7, AC017083.1, TGFB2, CTNND2, ENSG00000228015, MMP25, NRN1, SAP30BP, MOCS3, ZDHHC1, RPL10A, LOC105376314, HDAC4-AS1, TMX1, SMO, FLVCR1, ANKRD50, ENSG00000258881, P4HB, SNX5, EEF1G, CTSS,
CDKN2D, LSM6, LINC01844, C12orf57, CMTR1, MTND4LP5, SLU7, UTS2B, ENSG00000257839, PNKP, AC245052.1, DNAJA2-DT, RAP2C-AS1, MGAT4A, CHIC2, USP17L24, PMS2, KIAA2013P1, ADAM32, MTUS1, ENSG00000229931, NCAPD3, FOSL2, GSDMA, PLIN3,
UBE2E1, CYB561, EGLN3, TMPRSS12, CDHR3, ENSG00000268266, PRIMPOL, AL359979.1, ENSG00000235120, VPS45, GJD3, SLC17A3, NAA25, RPS26P59, TNC, MGAT4B, PGD, FAXDC2, GANC, SSBL5P, THAP12, GRK4, RCC2, GSK3B, P4HA1,
TCOF1, SLC6A4, SIRAL2, HSPB1, CEACAM7, SLC36A4, NMU, B3GNT8, GATAD2A, ALG13, GGH, SNTB1, RANBP3-DT, TGFBRAP1, NBPF3, ZHX3, HIGD2B, C4orf33, YIPF2, LRRC61, PEX11B, PSAT1, PGLS, CTNNA1-AS1, RFC5,
NADSYN1, ENSG00000256164, SACK1C, ENSG00000230955, PPM1K, IFNGR1, ENSG00000267179, NUDT22, ZNF850, ABCA3, SLC25A53, AC073842.2, TBC1D14, C2orf92, EVA1A, IDH3G, TGFA, SETMAR, SRRT, ORC5, GLT8D1, KYAT3, MTCYBP35, GRM2, LOC107984948,
NEDD1, RRM1, NPPB, ATXN7L2, RAB29, FDX2, VAX2, WIPF2, BASP1, DNPEP-AS1, PIGBOS1, AC009133.3, SNORD25, SPACA6, CC2D1B, ENSG00000213160, LRPAP1, TAX1BP3, LINC01391, Metazoa_SRP, DNAJC25-GNG10, APC, NCAM2, WIZ, DMXL1,
PLCXD1, SNRNP35, MRPL33, ENSG00000259867, ACTR1B, CUL2, PHOSPHO1, PAK1, MIR6802, OIP5, CALCOCO2, FAM20A, RFXANK, NCAPH, B3GNT2, KCNQ2, SRSF1, ZNF207, SLC30A6-DT, PIERCE1, AC001226.1, LINC01531, CASP2, RGL2, ENSG00000232296,
AC116351.2, ZBTB20, PCNA, PPP1R13B, DHX32, PPP6R1, C11orf71, ENSG00000255432, NAA20, ARHGEF9, AL136309.4, WDR81, WDR33, ENSG00000220804, CPE, TRAPPC10, RIOK1, DDOST, FKBP2, GTF3C4, RALGAPB, RNA5SP155, DONSON, PRPF4, ENSG00000277269,
ENSG00000224441, TCIRG1, ASAP2, MXD3, MTA3, UBE3A, FMC1-LUC7L2, ENSG00000238225, PKNOX1, TMEM221, AC105935.1, ANKRD36, GIN1, EVA1C, MYL6B-AS1, AC051619.8, RBM42, FSAF1, LINC03100, RDH13, RRP12, ENSG00000275646, MED10, USP3, AAR2,
ENSG00000229582, GLUD1P2, SNORA14B, SPSB1, ENSG00000260404, LOC101927344, ACBD7, CCDC163, ZNF775, PHOSPHO2, CCDC180, KCNQ1, FGD2, TNPO1, PFKFB4, ARL5A, VAPA, MIR548AL, AC006504.7, SLC35C1, UQCC6, SNED1, AL121906.1, AGK-DT, ENSG00000249055,
KBTBD3, RREB1, AC008763.1, SRSF10, PCMTD2, ENSG00000230914, GADD45B, ENSG00000230641, IPO9, EEPD1, ZEB1-AS1, AC009065.5, RALY, C19orf38, ENTR1, AL928654.2, SPCS3-AS1, MIR4449, ENSG00000254929, VARS1, COMMD10, GTF2H1, CYB561D1, AC114488.3, ZNF544,
LOX, ADAP2, CCL3, AC090527.3, CIBAR1-DT, HPS1, SRSF11, RPL29, TRIM47, ENSG00000205360, TRMT6, RNU6-1163P, CFDP1, FBXW2, ABCC5, RNA5SP60, AL158211.3, NHP2, ZNF185, SENP5, RNU1-67P, AC026471.3, PATZ1, MAP2K2, ZNF689,
AP000936.1, RAB40C, TMTC1, ZNF772, KMT5B, TMEM109, VAMP1, ANKRD40, GPR75-ASB3, FBXW9, GK, SERPINB8, LINGO1, ENSG00000232065, EIF2A, AC010327.5, GDF6, AP5Z1, USHBP1, ELF2, CCDC171, UBE2D1, FAM229B, AC002470.1, CDS1,
PRIMA1, MCM7, ATF1, POLR3B, ENSG00000234036, SNAI3, ZNF8-DT, ANG, FAM76B, FTL, ENSG00000283233, GLRX3, AHNAK, EOLA1-DT, SNORD42B, TOX4, CXCL2, ZNF585A, ZNF84, TXNDC17, ATP5F1D, AC005523.1, PROSER3, DNAJB12, PSEN1,
TAB2, ENSG00000278144, AC064801.1, ENSG00000216775, MAP7, DUSP3, DNAJC25, IL15RA, AC108002.1, TXLNG, NUP85, SOCS4, AL357033.3, NAA35, UCP1, MAPT, SMC4, BRWD1, TMEM62, ENSG00000227398, PDIA3, BBS7-DT, CRAT, ENSG00000214289, USP36,
TRIM4, ZNF143-AS1, CASTOR3P, CCT6B, CLIP2, PAPSS1, CTRB2, AP3M1, TFAP2A, NUCB2, SBDS, CCP110, SNORD35B, ENSG00000259522, ZNF566, HOOK1, UGCG, CYB5R5, CBLN2, RECQL4, ENSG00000283142, DVL1, ENSG00000257129, PKMYT1, HECTD4,
ADORA2A-AS1, COXFA4, WDR12, AC091212.1, NUDT6, APH1B, PSME1, SSB, NCR3, MIR4521, PIGF, IFI30, AL392046.1, SCN1A, CASC2, DDX18, ELL2, ARTN, DENND2C, MIR3195, SULT6B1, SLC16A14, TNNC2, NAE1, HIF1AN,
GLI4, AC020922.4, CDC20B, NIFK, ARHGAP23, CDKN1A, IL12A-AS1, MIR3663, CFAP73, GPR176, RNU1-2, FITM2, ENSG00000233529, KGD4, SUPT4H1, AC069185.1, LBR, UBR3, ELOA, SMNDC1, COX11, IFI35, RNU6-7, OLA1, ADAM22,
GPR17, Z99572.1, ASH2L, MED4, DHRS7, GIT2, RPL23, GLCCI1, KLHL22, PATL2, CEPT1, PARS2, KIN, HHIP, ENSG00000238755, CERKL, ZNF280B, PTTG1IP, CATIP, CEP95, LY75, ENSG00000259347, HEY1, TMCC1-DT, G3BP1,
PASK, LGALS1, C18orf32, ENSG00000264289, CAB39L, IRF1, ENSG00000257336, TINF2, QRICH2, ANO10, WRN, SNRNP70, ZNF778-DT, TMEM18-DT, SLC7A5P1, STRN, R3HDM1, ENSG00000217801, SLC12A4, ENSG00000272762, EML6, SLC25A13, STXBP2, LOC105374328, ANAPC10,
PCBD2, MIR4492, ATP11C, MEF2A, DCTPP1, LOC105370103, AL034428.1, CANX, ANKIB1, RNF138, KIF15, CBR4, KRAS, ENSG00000260519, PHYKPL, ENSG00000232480, HEATR1, PTPRM, AC027801.1, SELENON, LINC01029, CDKN2A, POLR1C, NDUFB5, KLF15,
SHISA9, RNA5SP243, MT-ND2, WHAMM, SECISBP2, TJAP1, GAN, PRPF8, RNU5E-6P, ENSG00000251604, POLR2M, PAXIP1-DT, ENSG00000230832, USP44, SREBF2, MRPS30, METTL5, AAAS, FOXN3, PSMG1, FMNL2, ITPKA, ROBO3, RHBDD1, ENSG00000277112,
REEP4, EEF1AKMT1, LOC105372430, FHIP1A-DT, SNX10-AS1, VSIR, ENSG00000166848, IQCK, NOLC1, GDF11, ZAR1L, SERAC1, ENPP1, SQLE-DT, RPS6KL1, MORN1, LINC01635, MINCR, MCM8-AS1, RPS15, LOC124900430, APLP1, UROS, CNOT4, RNVU1-19,
WDR38, ING2, WDR7, PTGR1, ZNF37A, LINC02984, CCNB2, ENSG00000279478, EIF3L, LAMTOR2, ENSG00000272502, ADISSP, SLC12A6, ME2, ENSG00000279363, NHLRC4, ANKEF1, RUVBL1, SCRN3, NR2E1, PCLO, UNC13D, AL136131.3, R3HDM2-DT, TLE1,
AC022364.1, STARD7, CLUH, ST20-MTHFS, ZNF682, ARMC8, PPIL4, BCL2L12, ANKRD31, ENSG00000260018, GRPEL2, TESK2, PANK1-AS1, CSRNP2, ENSG00000279063, ROM1, ARHGEF37, DLX2, AC092720.1, RPP14, ENSG00000283251, FAHD1, CAPZB, N4BP2L2, ZNF497,
JRKL, ENSG00000267120, HDAC8, TSR1, DNAAF8, ATOH8, ENSG00000260282, LENG9, AL133445.2, MAFB, NCBP2, LOC100422399, LOC122526780, P3H1, LRRC28, KIAA0825, GRHL2, STAM2, STX16, ROR2, RN7SKP114, EHMT1, SKP1, AC084082.1, AGPAT1,
ZFYVE19, LOC105377134, PGDP1, ZNF485, STXBP6, GATA3, SAR1B, ACTR3, HPN, MTND1P9, FANK1, SUGT1, ARHGAP19-SLIT1, DACT1, TLE5, ENSG00000235042, ERC1, ENSG00000259577, TM2D1, CXXC5, RASA2, NDUFA6-DT, SUGP1, KDM4B, CIPC,
PPIL2, H4C2, ACYP1, H2BC11, PTPN6, HNRNPDL, ZNF426-DT, ENSG00000257800, SLC17A9, C22orf23, LZIC, UFSP2, ARRDC1, ENSG00000215023, ILDR1, GTF2I, TTF2, CCNB3, HSPA9, ENSG00000263963, ENSG00000276087, RPS11, CC2D1A, PKD1P3, LRRC42,
NPAS2, MAFF, CCDC9, ABAT, DDX46, FOXO1B, EMBP1, MYH10, WASL, ATPAF2, AC022144.1, TMEM43, INO80B-WBP1, GARNL3, GRIK4, POLR2C, PSMC5, FUT4, TMX2, ZNF81, ATP7A, JMJD7-PLA2G4B, RBM12, ENSG00000280778, CEP295,
MLF1, ITGB3BP, USP46-DT, ENSG00000261002, LENG8-AS1, MIR4638, ENSG00000274322, RNVU1-34, SLBP, TIGD7, AC018553.2, AC011468.5, AP003419.2, OGFOD3, PODXL2, BCL9, ENSG00000188365, NTAN1, TBXAS1, TTC23L-AS1, MT-TK, ENSG00000271853, ZNF423, NFATC2, RUFY2,
HTT, SCAF4, RAD51C, SNAP23, WFIKKN1, AL365356.3, RAPGEF1, MCCC1, ENSG00000273341, SEMA7A, SIPA1, TKT, ENSG00000255585, ENSG00000260572, CACFD1, BTRC, AC103724.3, COMMD9, ENSG00000213133, TRIM16, GAS2L1, FXR2, CXorf58, IBA57-DT, SBDSP1,
ZDHHC4, RPS14, NANP, SNORD46, GEMIN8, DPEP1, FLII, LMBRD2, ENSG00000256825, ZNF155, DARS1, VDAC2, SLC35A4, ACKR3, ZNF337-AS1, LINC02226, ERFE, RSBN1, FUS, PSMD8, RPL31P29, GARS1, FASTKD5, MMP15, ENSG00000272894,
ZBTB35, IGSF9, MMP17, SEC13, SMARCA1, AKAP9, ST8SIA6, ENSG00000259788, PEX2, RFFL, LACTB2-AS1, ENSG00000237265, ZNF443, FOXP1, PABIR1, NREP, MIR638, MTIF3, LINC02615, ENSG00000214439, ORC4, METAP2, ENSG00000281938, PGAM5, EFNA5,
TCEANC2, ATAT1, PLA2G12A, EMCN, SOX8, TRMO, MBOAT2, ZNF827, CSRP2, LMO4, PEBP4-AS1, MYG1, ITPRID2, ANO7, AC012313.7, AC048341.2, AP000781.1, ACSM5, STAMBPL1, AC135178.4, CFAP298, EPM2A-DT, NDUFA2, MT-TL1, EXOSC6,
FYTTD1, CD24, FAAP24, COL5A1, TAF11, TP53, LIMA1, RFC3, ARID1B, SUN2, MARCHF2, ZFYVE27, MPST, SPATA17, TMEM68, IGF1R, RPRD2, TCP11L2, KRTAP10-7, SGSH, LNCTAM34A, NEU3, TPM4, MEF2C-AS2, PAX6,
CFAP61, RPL36, ENSG00000206145, HM13, MSC, GLA, PHC2, ENSG00000170919, EIF4A1, BTBD19, LRFN5, ENSG00000274922, AC012213.4, ZNRF1, ING2-DT, FMR1, CAPN7, PRPSAP1, ZNF268, RPL32P3, UBE2O, HTD2, AP001107.5, RPL7, ZBTB49,
ZNF24, IGFLR1, PEX13, BZW1, LYSMD1, ANP32B, USO1, BABAM2, LRRC75B, ATP5IF1, YPEL3, OSBPL10, RHOBTB3, ANKRD11, ENSG00000224418, RBSN, UPF1, PARVB, POLR3F, ENSG00000251569, SLC67A1, HYAL2, ENSG00000225446, ENSG00000201078, FBXO6,
SNX27, ENSG00000262001, CHCHD7, GTF3C1, TTC13, RMP64, AC004233.3, SNX3, AL033528.2, CDK13, METTL26, CENPP, FAM86JP, PSPH, EOGT, RER1, SIN3A, FBXO32, TTLL4, B4GAT1, NCBP2L, LENG8, ADAMTSL4, RPL22L1, ENSG00000227799,
SAT1-DT, BRWD3, PRDM8, ENSG00000280987, ENSG00000227203, TUBGCP4, PRIM1, ATXN1L, ZNF436-AS1, DKKL1, TSKU, HPS3, PBX3, AHI1, DNAJC13, UQCRB, RHOT1, PRKDC, TPRA1, RPL3, KCNS3, HIST1H3B, USP6NL, SLF1, AC104564.3,
RUSC1, ENSG00000283189, WNK4, SETBP1, ID1, PXK, ALDH5A1, HSD11B1L, ORC6, PELO-AS1, TMEM260, LOC646012, TDRD3, ENSG00000278952, ZC3H7A, AXDND1, RNF41, PPARG, ZP2, TIGD1, RWDD1, PRKAB1, FAM151B-DT, ITGA9-AS1, GPR68,
LOC105371083, DCK, HADH, ATG12, RHBDD2, BLM, AP001453.1, C1orf35, CDC45, SANBR, MED20, ZNF230-DT, SLCO4C1, SRBD1, TPTEP1, NPHP3-AS1, DOCK7-DT, TUFM, ENSG00000228201, TEN1-CDK3, RNU2-37P, C14orf93, KRABD3, DORIP1, LHX6,
MSANTD4, H4C5, CPEB4, ENSG00000260584, LRRC59, RPL8P5, POFUT2, MMP14, ENSG00000277524, PFDN6, UBN1, TAOK1, RCHY1, ENSG00000244879, SORBS2-AS1, IER3, NME2, XPR1, CD8A, SMPD4, HNRNPUL2, CCDC150, PPP2R5C, ENSG00000272172, AC010745.4,
SLC25A44, SNORD24, ZBTB10, CIMIP1, LIX1L, HEATR5A, BNIP1, SLC39A3, DYM, ENSG00000245768, LDLR, EDN1, ARL6IP1, ODR4, AC100830.2, LARS1, MTND3P19, TFAM, LOC124902453, ENSG00000226803, ENSG00000251508, LINC01962, ENSG00000203321, PCCA, MIR149,
CRAMP1, ENSG00000255642, HDIP1, BPGM, USP10, MIEN1, TOR3A, ARHGAP27, ATL2, RBPJL, PSMD14-DT, MCU, IGLC6, ESYT1, AGPS, BTBD3, NDFIP2, PRRT4, RAB11FIP2, EXOSC10, GOT2, COPG2, INTS15, PLSCR5-AS1, MYADM,
MED23, TJP2, KIAA1328, TIMM29, OSER1-DT, LOC124904522, CCPG1, FAM228B, AL353801.3, MEAF6, FEN1, NCOA2, ANKMY2, HLCS, ARL2-SNX15, ENSG00000277502, DLC1, TRPC4AP, ALOX5AP, MLLT10, ENSG00000248415, ENSG00000260219, ALDH4A1, ENSG00000234174, HOPX,
NBN, HLCS-AS1, ENSG00000254670, ARRDC1-AS1, PAXIP1, UQCC4, LEFTY1, PRKAR1A, RNU5D-1, AC079305.1, TUBGCP6, EIF3J-DT, LOC105369167, RBM12B, OAZ1, FAM174B, TRNAU1AP, ZCCHC17, ENSG00000223478, Z98752.4, AGK, AL137026.1, SLC7A10, PRPF40B, FBXO42,
ADPRHL1, HEXIM2, AL162311.3, ENSG00000267640, CLCC1, RSPH9, LRIG1, NT5C3A, IMPA2, GRM8, IRF2-DT, C10orf88, CCDC91, ENSG00000228624, SLC33A1, CFAP96, YEATS4, NR2C2, ATG5, DUSP1, CEBPB-AS1, SMG8, PLGRKT, PARP9, OS9,
ENSG00000224680, TRAPPC5, BCL11B, SLC9A3-OT1, PCDHGB5, MAP3K3, CCR1, WDR11, RNF10, ENSG00000254791, AC098614.1, VIPAS39, EXOSC7, TOP2B, GDNF, CYBRD1, KLK11, RPTOR, PPP3CA, TYMP, ANKS1B, UBE2Q1, UBE2G1, LINC02739, ENSG00000228146,
CDC50A, SNAPC5, ALDH2, MRAS, AC087164.1, CREB3, NKX2-1, SLC25A5-AS1, ENSG00000233720, FGD3, PMPCB, LPIN3, PSEN2, MDN1, IGF2-AS, RLF, LRP11, MAD2L1BP, FBXO11, VPS72, ZNF251, MIA2, CNTNAP2, MED22, HAX1,
RNPEPL1, AC138512.1, ENSG00000258325, NOP53, SOS1, NELFB, PROSER1, FCGRT, TNS4, PRTG, GATC, CCDC71, CATSPERG, IDI1, ENSG00000259066, MED17, ENSG00000229862, PPP4R3B-DT, SFTA2, HMCES, FAM133B, ENSG00000269014, CRIP2, DNM1L, CRYZL2P-SEC16B,
GMIP, NAV3, PTPRD-AS1, TRNT1, MRPS35, PLPP6, LUC7L, C15orf61, ZNF615, LCAT, ENC1, TNS1, TLE3, APC2, CILK1, KLC1, LLGL1, FGFR3, SCAMP2, LOC124904048, ATP2A1-AS1, DYNC1I2, SAMD13, HSPA5, YWHAE,
RAB3GAP2, PFKFB3, RASL11A, LINC00336, ENSG00000244239, TMEM87A, ZC3H4, CDK4, ZNF585B, ENSG00000283411, MIR4458HG, SLC29A1, CEP83, ENSG00000256594, RSAD2, IFT70A, MMUT, IRF2BPL, RAP1GAP, ADGRD1, NUDCD1, CYB5D2, CARD8-AS1, VCL, ENSG00000173366,
AC011450.1, FOSL1, DSC2, HSF4, H2AC8, PTRH1, SP3, SLC46A1, SLC1A5, FLNA, SRP68, DST, PTK7, SPRED2, PPP2R1A, PGP, AKAP8, LBX2, STRBP, KHDRBS2, CTNNBIP1, RAMACL, UBXN6, NELFCD, HNRNPA0,
PABPN1, ENSG00000259316, RNF217, UBE2K, IL2RB, SMIM7, DNAJC27, SNX9, HMGN1, GAD1, CASP9, DHX58, FOSB, PRKCI, CEBPZ, CCDC157, STXBP5L, MTHFR, SH3BP5, ORC2, RAB3IP, MTHFD2, IL5, ZFP14, LCMT1-AS1,
SACK1D, ENSG00000230415, OPN1LW, ADCY7, NFRKB, NOCT, MAD2L1, OTUD4, YTHDC1, SEC14L1, DAGLA, PUM1, TRNP1, ENSG00000223349, SNORA17B, FARP1, LOC105370941, IGHV1-24, UNC93B1, ATP23, SLC2A5, JARID2, LOC105372705, APLF, COIL,
ENSG00000236269, DPH5-DT, ZNF786, UBA1, SLC30A5, RNA5SP146, MSH3, CCNC, FGF22, COMMD2, NOL9, DSN1, C11orf96, CCN5, FEM1B, SYN1, ENSG00000228737, AC117394.2, GABPB1, SLC35F6, EOLA2, P4HTM, ERCC4, EPM2AIP1, METRNL,
ZNF286A, SNTB2, AL132819.1, CASKIN2, AC064834.1, ENSG00000249319, TMEM161A, HFM1, ENSG00000250387, UBE2L6, PNPLA3, DNAAF2, ZMYND15, ENSG00000278687, BMP1, PRM1, MYCN, GTPBP8, LRFN2, SNORD13, FZD4, ARMH4, B4GAT1-DT, ENSG00000235910, SUV39H2,
AL713866.1, SAAL1, SUMF2, GTF2E2, SNX32, INSIG1-DT, ENSG00000262481, LOC124907998, ZNF133, TRAPPC3, CRACR2B, NCAPD2, CENPX, ANGPTL4, ENSG00000264300, ARHGEF40, SIRT2, ANP32E, ATP2A3, MTATP8P1, HIKESHI, GRIN2A, CPSF2, ENSG00000271361, COL2A1,
MT-TQ, DPY19L2P3, ENSG00000270299, HYCC2, FHDC1, NMRK1, FIZ1, ENSG00000252211, SLC41A2, ACOXL, UNC13B, RAB7A, DPY19L3-DT, SPTSSB, IRF7, NBEA, PCBP4, TNK2, GADD45GIP1, ATP5MFP1, ABCG2, SNRPA1-DT, NRSN2-AS1, HP1BP3, GPSM2,
VLDLR, ZNF814, TIMM17A, NSD1, CNOT7, COQ10B, CARMIL2, ATP2B1-AS1, CPT2, SSX2IP, TBC1D30, ATP2A2, LINC03021, VCPIP1, ENSG00000225905, NABP1, ABCA5, COA6-AS1, UBE2Q2P2, EBF4, FAAP100, OGFOD2, ENSG00000235371, TMEM234, LRRC8B,
PSME4, OSBPL6, ZNF204P, RIBC2, WDR26, ENSG00000280161, RMP24, TPGS2, GABPA, KAT2B, ELOVL2-AS1, FUOM, CCT8, VIRMA-DT, ZZZ3, SNHG5, LINC02179, FDXR, CDK18, EXOC2, TBC1D19, RABIF, NOA1, PSMD7-DT, ELAVL3,
APEH, PSMC3, AC067750.1, KCTD13, TUSC2, ZSCAN30, MRM3P1, PDCD6, ENSG00000271335, YWHAB, RBX1, TNF, ZNF74, KLHL17, ENSG00000169662, TANGO6, ENSG00000272662, GAS2L1P2, PSMA2, DDX1, RBM10, INKA2, SLC25A10, MIR4540, EIF5,
PBLD, THSD4, ENSG00000244573, CHROMR, PEDS1-UBE2V1, ENSG00000214347, MYO1C, ATAD3B, PSMD14, MRPL54, TRPM6, CATSPERE, PAG1, ZBTB18, NUDT16, FLVCR1-DT, STEAP2, ZNF239, LINC00237, AC005786.2, PPAN-P2RY11, SLC25A42, M1AP, AC026202.2, ENSG00000263809,
HDAC1, FXYD3, FOXA2, MEMO1, RBM39, RAB11FIP1, PDHA1, MED25, HBP1, ZNF761, TRPC1, RGS2, YJU2B, MOCS2-DT, RIPK2, ARHGAP31-AS1, ENSG00000258677, KLHDC3, PACSIN2, ZNF609, MIR4734, FBXO7, MAP3K4-AS1, RPS21-DT, MMP16,
PHLDA1, GLIS2, ENSG00000198948, PIK3R2, IRF8, MOCS2, ETFDH, MYO5C, AGFG1, SIRT4, TTC9C, LYSET, ENSG00000259251, SFXN3, NADK2, CCSER2, STAT3, SUB1, BIRC5, KLC4, GPRC5C, NARS2, AC132872.1, DDR1, PET117,
IFITM3, ENSG00000271380, KCTD7, ENSG00000233483, HMGN4, CFAP53, TMEM127, ZNF710, IZUMO2, LYPLA2, TP53INP1, TXNL4B, PPP4C, FOXI1, EXO5, LUZP1, MIR3180-5, DBI, TRIM24, ENSG00000267599, ENSG00000270269, TPK1, ATG7, ENSG00000280233, ENSG00000261029,
TLNRD1, TOP2A, DEPDC4, AC105105.1, SLC16A5, PDCD2, EXOC5, MYH11, CEP152, BRF1, MANEAL, CTF1, RAVER2, WARS2-AS1, XTBD1, TTK, RNU5E-4P, RAVER1, ENSG00000226853, CTBP1, KMT2D, DNM1, RIPK1, ZNF594, AC010531.3,
ERLEC1, MAP2K4, ARSB, PDAP1, PPDPF, DFFA, PRKD3, ENSG00000261549, TUFT1, SPIDR, ERI3, ENSG00000277986, KDM7A, CRY1, ENSG00000229539, ENSG00000269921, RPL23AP37, ENSG00000260093, ENSG00000255439, CPEB1-AS1, ZNF432, SMIM14-DT, C3orf38, SDC1, SNAPC1,
SNAPC4, NUMBL, FKBP1B, RRP1B, DIO3OS, TAGLN2, MAP3K8, F2R, SDK1, PRRT3, MIR152, PDXDC1, AC091965.1, P2RY2, SHROOM3, TRIM6-TRIM34, UCKL1-AS1, MIR4512, ENSG00000214900, ZNF112, ENSG00000267422, LOC105375614, FAM86B3P, EPB41L1, PHB1,
ADAM17, ENSG00000272980, GTF2F2, TSC1, KCNJ14, BSN, HORMAD2, USP39, NOP9, AKAP8L, MTMR10, ULBP1, KLHDC9, TIMM22, ITPRIPL1, EPN1, SERPIND1, ENSG00000259060, MIR4706, ZC3H13, MGMT, ENSG00000259746, MRPL38, HAS2, AC005224.1,
ENSG00000272459, ACTG1, DDX11L17, ZNF451, SDHB, ENSG00000278966, PRKCQ, AL020996.1, LOC124907725, RPL7L1, PDE1B, DTX4, DDX39A, WDR83OS, TMEM164, SAT1, UBL7, UBE2M, SELL, KIF11, HEXIM1, SNORD54, ABCA11P, OSBPL8, TSSK6,
LINC03034, RNF32-DT, PDZD11, LINC00933, ENSG00000277142, AC011481.1, DHPS, EHD2, PPARGC1B, ENSG00000234494, AGRN, RFXAP, COP1, H2BC2P, AC015912.3, PIM3, C8orf33, PURG, CCDC6, RPL10P8, FBXO5, ENSG00000196605, RHOT2, PSCA, RBBP8,
ARFGEF2, AC027601.4, SNX33, ZNF511, EMC10, IL6ST-DT, MIR100HG, TAF4, ZNF646, SNX6, TMED2, AHRR, PDCD6IP, FAM81A, TTLL9, MIR4766, CAPS2, CNN2, ZNF10, JAK2, OXA1L, SLF2, HMBS, MUL1, EPRS1,
TMEM243, EGR3, NRXN1, G2E3, OXSR1, SAFB, KDM5B, PSMA5, ENSG00000255517, RETSAT, BDH2, ENSG00000230216, ENSG00000279602, RAD18, MAP3K2-DT, DEPDC1, PACS1, LINC00240, KLK6, PTPRG-AS1, PARP1, ENSG00000229836, RPL18AP8, KIAA1586, GALNT1,
FMO5, AL135905.1, GOLIM4, NUFIP1, TPMT, INTS6-AS1, IWS1, TNFSF8, BCDIN3D-AS1, ADGRA3, SPATS2, PCF11, ENSG00000237643, BARHL1, SEC14L4, KREMEN2, HECTD2, ACTR1A, POLR1F, STRIP2, CCDC142, AC093249.2, MOB1B, PYCR3, HEY2,
EFTUD2, HDHD2, NUDT17, WWC2-AS2, STK35, MUC3A, MTERF3, PSMC4, ENSG00000274798, SRD5A1, HMG20A, ATRX, CSNK1E, CHEK2, ELMOD3, NSMAF, SLC35D4, TFB1M, RAP2C, AL161669.3, TPP2, CERS2, ALG6, IFT70B, HS3ST1,
ENSG00000270504, FAM111A, HS1BP3, PALB2, CD46, C5orf24, AC092944.1, SACM1L, ENSG00000267121, GRHL3, U91324.1, MRPL39, SREBF1, HNF4G, ZNF565, ALG10, ENSG00000258924, PARL, CAMK2N1, LINC01810, TRPV2, AP5S1, USP54, LIX1L-AS1, SMG1P3,
RPSAP70, ONECUT1, KCTD11, H2BC7, AC098934.4, ZNF821, ECE2, PAK1IP1, AC095057.2, GTPBP4, MIR1302-5, SWSAP1, PRPF31, ZNF420, PSMB5, CEMIP2, HERC4, NOL8, SRRM2, RTN4, MDH1B, AC073896.4, AC083843.2, JSRP1, ITPK1,
FCHO1, AQP8, FRAT1, AL356859.1, RNU1-1, ENSG00000276538, AC068385.1, AC008760.2, GMEB2, ANKRD65, ENSG00000159239, ADGRG6, HAUS4, FAM86FP, ENSG00000253603, TRIM36, ZNF570, HYDIN, ENSG00000245904, TXNRD2, P2RY8, ARB2A, PLAGL1, AC026191.1, TPO,
ENSG00000258957, DDX19A, MIR5087, MYC, ZNF221, TMEM59, CLN8, HEXA, ENSG00000204060, HPS5, URB1, ZW10, RAB33B, MATN1, SALL1, CIAO1, LINC02130, BUD31, ENSG00000234142, CPSF1, COPB1, BHLHA15, BMS1P4-AGAP5, ALKBH7, HOMER1,
WDR93, HPCAL4, MAPKAPK5-AS1, ENSG00000226856, ENSG00000271500, TRMT13, TRMT1L, SLC2A10, METTL6, MAP2, CEP128, MARCHF5, INTS4, POGLUT1, PACRGL, PKD1P6, C1orf50, MIR4425, METTL1, EIF3I, UNC45A, HLA-K, CRB3, IDS, LINC00664,
ENSG00000262304, GSR, IRAK1BP1, ENSG00000255236, NOP56, RPL17P41, ARRB1, CD27, ARID3B, KARS1, PLSCR2, NXN, TERF1, MAP2K5, LOC105370532, MACIR, DOHH, ENSG00000268643, RNA5SP488, HACD2, ABHD10, LSG1, FASN, TBCD, POU4F3,
RNA5SP18, CASS4, ZNF749, TMTC3, RFK, TMED10, MIR6735, JAG2, ORAI3, RAPGEF5, AL357078.1, AHDC1, AFG2A, PDIA4, MTND1P15, ELL3, ZNF675, SLC25A5, CDKL3, ANKRD36C, UPP2, LGALSL, WDR59, CHRNA7, AC013726.1,
SEPTIN7P2, PWWP2B, MND1, AKT1S1, CYP27B1, PI4KA, ENSG00000267395, FAM230J, RPL39L, RPS15A, RNU6-8, DNPEP, LOC124904695, NEK3, MAP4K1, ENSG00000233872, ENSG00000271938, MAPK1IP1L, ENSG00000272273, STT3A-AS1, MIR6781, STAM, PRKCG, ALKBH4, MSTO1,
BAIAP2, DLGAP4-AS1, RTEL1-TNFRSF6B, RNY4, TMEM80, PAFAH2, SSH3, DCAF13, TGFBR1, POLR3H, RBM7, FAHD2A, ZNF674-AS1, ADAP1, MAPK11, DCUN1D1, FOXJ1, KLHL28, CTSB, TMEM268, ENSG00000267598, TMPO, ZNF367, ARL4C, GPATCH3,
TTC8, ZBTB46, GINS4, NBPF12, ENSG00000280129, TJP3, ENSG00000259273, AL358472.4, EBPL, XPOTP1, HNRNPA2B1, APOLD1, MAP3K12, ENSG00000258674, CA13, DROSHA, ZNF189, ASB8, SP4, ZNF22-AS1, ENSG00000141858, RNF123, PTPN23, RIC1, AC134682.1,
RPP40, AL158835.2, SINHCAF, TXNL4A, MTPAP, RNASEK, TBCA, ZMYM6, CTBP1-DT, RXYLT1, RBP4, AC135048.2, NTAQ1, SHB, PACSIN3, ENSG00000215477, AC007952.4, DPH1, MIR4500HG, RUSC1-AS1, RPL30, ENSG00000255254, PLD6, MED12, MTATP6P2,
UTP18, ENSG00000280571, NSMF, TSR3, PIK3C3, RPL36A, IPO7, SIGMAR1, AL035701.1, PLCB3, PITX1-AS1, AIFM1, HOOK2, NDUFS1, PKIA, PPP3CA-DT, SLC22A2, ZNF629, ENSG00000273018, STAG3, PPP1R3B, EIF2AK2, SC5D, EGFL7, OAS3,
RPS18, ANKRD16, ASTN2, CYP26A1, PIK3C2A, LRRC78P, LINC01124, PTGR2, TRIM52, C21orf91, STAT5A, TNK1, TMEM184B, MIR600HG, NDUFC2-KCTD14, GOLGA8M, NOP35P1, FCMR, ADD3, SLC28A2-AS1, SEC23A-AS1, PPARA, CREBRF, HEPH, CNDP2,
SMIM26, SND1, FKBP9, ENSG00000268723, PGM1, RAC1, ENSG00000249679, ODAD4, ZSWIM3, R3HDML-AS1, CBX8, IDUA, TST, PALS2, ISG20L2, AC022613.2, MRTFB, ENSG00000244513, SLC4A3, NAALADL2, ZNF799, LYRM2, TRIM69, ACTN1-DT, TSC2,
PHF1, CCNP, RHBG, AL158817.1, AC023790.2, CUEDC2, XNDC1N, SCFD2, DPH6, ENSG00000267699, OCRL, ZNF300, UBA2, ENSG00000253720, ANAPC2, CNGA4, DOLK, MATN3, MIR2392, RN7SL832P, SERTAD3, AKAP7, DAAM1, TSPAN14, SLC25A39,
POPDC1, ENSG00000253320, PMS2CL, ROSSALIND, GPAT3, RNASET2, RNF11, NDST2, SLC25A28, ENSG00000279861, ZNF830, EPB42, CLNS1A, RPS6KB2, NME4, CA2, MARK4, TAF1B, ACBD4, RHBDD3, KRT10, USP2-AS1, USP30, MYBL1, ENSG00000225205
